Calnexin/calreticulin cycle
Homo sapiens, Harmonizome dataset Reactome Pathways 2014

Link: http://www.reactome.org/PathwayBrowser/#/R-HSA-901042
Set type: pathway

Genes (11):
- MAN1B1 (mannosidase alpha class 1B member 1)
- PRKCSH (PRKCSH beta subunit of glucosidase II)
- CANX (calnexin)
- PDIA3 (protein disulfide isomerase family A member 3)
- CALR (calreticulin)
- EDEM3 (ER degradation enhancing alpha-mannosidase like protein 3)
- UGGT2 (UDP-glucose glycoprotein glucosyltransferase 2)
- EDEM2 (ER degradation enhancing alpha-mannosidase like protein 2)
- UGGT1 (UDP-glucose glycoprotein glucosyltransferase 1)
- GANAB (glucosidase II alpha subunit)
- EDEM1 (ER degradation enhancing alpha-mannosidase like protein 1)
